MAFA (MAF bZIP transcription factor A)
Homo sapiens, ChEA3 tissue library, all tissues

Content: genes co-expressed with the factor in samples of this tissue

Co-expressed genes (300):
INS, ABCC8, PDX1, ERO1B, ASF1B, PCSK1, HADH, PFKFB2, G6PC2, CASR, ADCYAP1, SLC30A8, CAPN3, INS-IGF2, CIROZ, TMED6, GAD2, PTPRN, SCGN, KCNK16, SHISAL2B, IAPP, AK1, STAC3, MRLN,
PGAM2, KCNJ11, MT1X, SLC25A34, SYNM, ENTPD3, SCG3, SYT7, FXYD2, RP11-451G4.2, EDN3, PLCXD3, FBP2, ANO5, GCK, CPE, GRIP2, PINK1, GLP1R, TSPYL1, RASA4B, MYBPC1, SLC7A8, PHKG1, SYT13,
DES, AC131097.4, MYOT, POLDIP2, SYT14, RP11-123K3.4, RRAGD, IDI2, CFC1, SSTR3, SCG5, ATP2A1, UCN3, NKX2-2, MYADML2, QPCT, PDE4DIP, WSCD2, KRT17P4, NPTX2, WNT4, PARM1, TMOD1, ANKRD23, NEUROD1,
PARVB, FHL1, RAP1GAP2, RASA4, ZDHHC2, MYLK4, PTEN, NKX6-1, SEC22B, PPP1R1A, TMOD4, ACTN3, SSPN, SLC7A2, SSR4, SUSD4, ELAPOR1, MYOZ1, GCNT4, GNAS, USP2, PALS2, MYLK2, DDN, CASQ1,
NEURL1, SLN, MYBPC2, RPL3L, SMTNL2, CHGB, PYGM, MYF6, SYNGR4, ALPK3, ADPRHL1, JPH1, CACNA1S, TNNI2, VWA5B2, SAMD11, AMPD1, ACVR1C, BMP5, PTPRN2, MNX1, PPDPFL, CSPG4P13, KLHL38, TMEM38A,
PERM1, PPP1R2, PTPN3, CKM, CA3, SLC16A12, SCN4A, APOBEC2, TNNC2, SMTNL1, TNNT3, DHRS7C, RIN2, MYOM3, MYH2, AC027682.1, EDARADD, ADSS1, RYR1, PTCHD3P1, TRIM54, UCP3, WI2-1896O14.1, KCNK3, C10orf71,
STBD1, SYPL2, FAM76A, SAR1B, ANKRD40, TXLNB, MXRA7, ANKRD39, ABRA, CADPS, TRDN, GLRA1, CFC1B, HJV, ACTA1, TBC1D24, ENPP5, RP11-343C2.9, RFX6, SCAMP1, TNNT1, ENO3, MYL1, RP11-766F14.2, CABP7,
SGCA, ASB10, CACNG1, TTC39A, COX6A2, MYOZ3, OR2C3, TTN, KLHL40, PRELID3B, ANXA7, TMEM52, PHKA1, TMEM179, NT5C1A, FAM47E-STBD1, SMCO1, MLXIPL, KLHL41, SLC29A4, RCC1L, ABLIM2, RP11-505K9.4, PRKAG3, LRRC38,
PPP1R3C, RCAN3, FITM1, MAFB, DUSP13B, LRRC14B, TXLNA, PPP1R3A, MTLN, MYH1, HEPACAM2, RXRG, PEMT, LRRC39, MOB1B, TMED4, CPEB4, WFS1, CHST9, PEBP4, YTHDF3, SH3BGR, ACAT1, TCAP, MYPN,
PCMTD1, RORC, FHL3, DUSP26, MYL6B, CAND2, KCNJ12, GAMT, PCSK2, VGLL2, PLPP7, TPD52, FAM222A, PER3, SVIL, RAB33B, COQ8A, FNIP1, PACSIN3, CTD-2547E10.6, ASB15, ASB2, NR0B1, PDLIM3, XIRP2,
DNAJC3, LMOD2, PTPN20, LBX1, RPL7P3, YIPF7, ART1, FFAR1, ART3, ERICH5, RAI2, CORO6, MTUS2, NEURL4, PLA2G15, TMEM33, FAM174B, ACOT6, PAPSS2, RP11-697N18.3, PROB1, SVIL2P, CH17-472G23.4, THAP5, CBX6,
CDH22, CALML6, CSNK1A1, OBSCN, SEC11C, ENO1P1, MB, DUSP29, SPTLC1P1, CAPN13, CLCN1, NKX6-3, SRL, CYP4V2, ASB11, RAB3B, NOL4, STYXL2, STX1A, TRIM72, MLYCD, NEB, CYP2U1, KDF1, CACNA2D1
